Gene list: protein localization to membrane (GO:0072657)
Species: Caenorhabditis elegans
Database: WormEnrichr library GO Biological Process GeneRIF Predicted zscore
Set type: genes predicted for the term from their co-expression with genes already linked to it

Genes (200):
Y64G10A.7, twk-2, max-1, lad-2, atgp-1, H10E21.5, bug-1, cfi-1, gid-2, unc-73, acy-1, lrch-1, klc-2, uig-1, sup-37, snf-1, che-12, tpa-1, ldb-1, grk-1, ptp-1, sad-1, apl-1, madd-2, unc-115,
gbb-1, dyn-1, K09F5.6, egl-2, F33G12.6, mig-10, jnk-1, C35E7.4, exc-5, zoo-1, set-19, gpa-7, daf-5, unc-80, ZK287.1, cpna-5, spc-1, Y39G10AR.11, hda-4, unc-44, unc-41, nhr-3, ctbp-1, nrx-1, hif-1,
ttx-1, hlb-1, syd-2, dgk-1, F43B10.1, sup-12, rig-3, Y54G2A.26, alg-1, Y97E10AR.1, Y67D8C.9, ftt-2, Y73F8A.5, unc-1, unc-83, unc-36, F10E7.9, jac-1, ZK265.7, plc-1, jmjd-3.1, dyc-1, F26F12.3, ptl-1, syd-9,
cdh-1, nlg-1, ddr-2, agr-1, sma-9, F10G8.8, pitp-1, madd-4, C11E4.6, T14B1.1, egl-30, ddr-1, dys-1, ttbk-7, bam-2, nep-21, rpm-1, qui-1, unc-103, F25F8.1, Y43F8C.3, unc-9, dlg-1, H11E01.3, ptr-5,
jph-1, F47G4.4, W03G11.4, C02B10.3, vab-3, rhgf-1, cest-19, scd-1, spv-1, exc-7, F54E4.3, B0198.3, ttyh-1, rig-1, che-3, unc-51, slo-1, toca-1, nlr-1, syg-2, W06H8.6, tax-6, plx-2, ephx-1, rgs-6,
T13H5.1, gfrl-1, kin-29, jip-1, F42C5.9, let-526, daf-3, F32B5.7, zfh-2, F54C8.6, lgc-39, unc-10, ncam-1, sem-4, apa-2, miz-1, rbf-1, abts-3, unc-18, rrc-1, mfsd-6, shn-1, lin-59, rgs-1, F28E10.1,
cdka-1, unc-70, syd-1, unc-16, egl-19, fmi-1, C35E7.2, unc-13, unc-53, fln-2, tag-278, cdh-9, efn-2, lin-14, gogo-1, mig-39, unc-14, mapk-15, C29H12.6, unc-7, gpb-1, K05F1.6, unc-2, ccb-1, clip-1,
ptp-3, F11D5.1, attf-4, lin-17, R03H10.2, dep-1, fmil-1, unc-43, hlh-30, kin-2, syg-1, zag-1, stn-1, mpz-1, nhr-1, T28D6.4, inx-1, frm-3, unc-79, magi-1, aex-3, zfp-1, daf-19, aat-3, sdn-1
